# GOCC_TRICARBOXYLIC_ACID_CYCLE_HETEROMERIC_ENZYME_COMPLEX

Organism: Mus musculus
Source: MSigDB 2026.2.Mm, GO cellular component

tricarboxylic acid cycle heteromeric enzyme complex

Members (13):
Ogdh Idh3b Suclg1 Dlst Kat2a Dld Mrps36 Abhd11 Idh3g Bckdk Suclg2 Idh3a Sucla2

Exact source: GO:0045239
